microRNA set: NONMMUG016067
Species: Mus musculus
Database: miEAA, NPInter mature

microRNAs (3):
mmu-miR-6370, mmu-miR-665-3p, mmu-miR-7220-3p
